Gene list: astrocyte development
Species: Homo sapiens
Database: Harmonizome dataset GO Biological Process Annotations 2025
Description: The process aimed at the progression of an astrocyte over time, from initial commitment of the cell to a specific fate, to the fully functional differentiated cell. An astrocyte is the most abundant type of glial cell. Astrocytes provide support for neurons and regulate the environment in which they function. (Gene Ontology, GO_0014002)
Link: http://amigo.geneontology.org/amigo/term/GO:0014002
Set type: biological process
Association: gene-biological process associations from curated gene annotations
Measurement: association by literature curation

Genes (16):
- AGER (advanced glycosylation end-product specific receptor)
- APP (amyloid beta precursor protein)
- C1QA (complement C1q A chain)
- C5AR1 (complement C5a receptor 1)
- CDK6 (cyclin dependent kinase 6)
- CNTF (ciliary neurotrophic factor)
- DLL1 (delta like canonical Notch ligand 1)
- EIF2B5 (eukaryotic translation initiation factor 2B subunit epsilon)
- IFNG (interferon gamma)
- IFNGR1 (interferon gamma receptor 1)
- MAPT (microtubule associated protein tau)
- NF1 (neurofibromin 1)
- PSEN1 (presenilin 1)
- S100A9 (S100 calcium binding protein A9)
- TNF (tumor necrosis factor)
- TREM2 (triggering receptor expressed on myeloid cells 2)
